Organism: Homo sapiens
Source: Harmonizome dataset Pathway Commons Protein-Protein Interactions
Set type: interacting protein
Association: protein-protein associations from low-throughput or high-throughput protein-protein interaction data
Measurement: association by data aggregation

Genes (186):
DDX17 RPS3A RPL27A TIMM50 H2BC3 HSD3B7 SYNCRIP H3C15 RPS15 ILF2 ACTN1 LGALS3BP RPL35 CCT4 SART3 SNRPA1 GAPDH SRP14 DNAJA1 CAV2 CALM1 CYC1 ITGB2 RPL36 XRCC6
MAP7D1 RPS14 RRAS2 EIF3L UBA52 RPL23A NME2 H2BC15 RPL4 H1-2 RPS13 MST1 EIF3K SNRPD3 ILF3 HNRNPA1 ATP1B1 VDAC3 MYH3 HSP90B1 TAF1 EIF3A HNRNPK RPL8 H2BC7
EZR RPS6 CSNK2A1 LYN HNRNPD FBLN1 RPL5 NUCLEOLIN HNRNPA2B1 SRSF3 RPL18 H1-4 TCOF1 EIF3I CAV1 PURA SLC3A2 PABPC1 IFI16 HOXC10 H2BC14 NPM1 RPLP2 H2BC13 HNRNPA3
P4HA2 BSG XRCC5 EIF3G SNRPD1 SET GRB2 PFDN2 MST1R PHGDH RPS8 H3C2 RPS23 SUPT16H TUBB6 HNRNPU RPL7A H2BC1 PFDN5 RPL13A RPL30 EIF3F NME2P1 LSM3 RPS19
FLNA ACTB SFN RPS25 VBP1 GUSB IL2RG EIF3E RPS4X ALCAM RPS3 FAU GLB1 H3-3A PFDN1 IL2RA CLTA YBX3 RPL13 EIF3C MSN TBCD SNRPB EIF3B PRPF8
TUBE1 YBX1 RPL19 RPL24 RPS18 FGG ATP1A1 ARL2 RPS2 MAIP1 PFDN6 DDX3X CLTCL1 H1-1 EGFR H3-4 RPL17 YBX2 EIF3CL RPL12 H2BC11 RPL35A RPS9 DNAJA2 TUBB4B
RPL31 HNRNPH1 RPL27 RPS4Y1 H2BC9 SPN EIF3H SLC7A8 PSAP TUBA4A H2BC18 UBC RPL6 RPLP0 RPL26 RPL22 SEC13 ANP32B CHCHD4 ALYREF ITGAL RPL11 CCT3 ITGAM RPS28
H2BC12 RPL26L1 H2BC5 H1-3 H2BC17 MGST3 ACTN4 S100A9 TUBB NOS2 RPS16

Gene list: ICAM1
intercellular adhesion molecule 1. This gene encodes a cell surface glycoprotein which is typically expressed on endothelial cells and cells of the immune system. It binds to integrins of type CD11a / CD18, or CD11b / CD18 and is also exploited by Rhinovirus as a receptor. [provided by RefSeq, Jul 2008] (NCBI Entrez Gene Database, 3383)
Link: http://www.ncbi.nlm.nih.gov/gene/3383
